Organism: Homo sapiens
Source: DisGeNET, all sources
Class: Finding

Score 0.1 to 0.3 (6):
- SCN8A (sodium voltage-gated channel alpha subunit 8)
- PLOD3 (procollagen-lysine,2-oxoglutarate 5-dioxygenase 3)
- AUTS2 (activator of transcription and developmental regulator AUTS2)
- PIEZO2 (piezo type mechanosensitive ion channel component 2)
- TRAF7 (TNF receptor associated factor 7)
- KCTD7 (potassium channel tetramerization domain containing 7)

Disease: Decreased palmar creases
UMLS: C1857483
